# tRNA (m1A) methyltransferase complex

Organism: Dictyostelium discoideum
Source: Gene Ontology annotations
Aspect: cellular component
Evidence codes: IBA biological aspect of ancestor; IEA electronic annotation; ISS sequence or structural similarity

A protein complex involved in the catalysis of the formation of the modified nucleotide 1-methyladenosine (m1A) in tRNA. In yeast, it is a heterotetramer of two subunits, Gcd10p and Gcd14p, while in bacteria and archaea it is a homotetramer.

Genes annotated directly (2):
- trmt6 (tRNA (adenine-N(1)-)-methyltransferase non-catalytic subunit): part of, IEA; ISS; IBA
- trmt61 (tRNA (adenine-N(1)-)-methyltransferase catalytic subunit): part of, IEA; ISS; IBA

Identifier: GO:0031515
Parent terms: is a tRNA methyltransferase complex
